cataract 47
Xenopus tropicalis, Alliance of Genome Resources disease annotations

A cataract that has material basis in heterozygous mutation in the SLC16A12 gene on chromosome 10q23, characterized by progressive juvenile cataract with microcornea.

Identifier: DOID:0070353
Synonyms: CJMG; CTRCT47; JUVENILE CATARACT-MICROCORNEA-RENAL GLUCOSURIA SYNDROME; juvenile cataract with microcornea; juvenile cataract with microcornea and glucosuria; SLC16A12-RELATED CONDITION
Parent terms: is a autosomal dominant disease; is a cataract; is a renal glycosuria
Evidence codes: IEA electronic annotation

Associated genes (1):
- slc16a12 (solute carrier family 16 member 12): implicated via orthology, IEA based on SLC16A12 (Hsa)
